Organism: Danio rerio
Source: Alliance of Genome Resources curated wild-type expression
Aspect: zebrafish anatomy
Further genes annotated only to more specific terms: 312

Genes expressed here (1):
- dlx5a (distal-less homeobox 5a): (Segmentation:14-19 somites, RNA in situ) PMID:24858471

Structure: presumptive structure
Portion of embryonic tissue determined by fate mapping to become a structure.
Identifier: ZFA:0001116
Synonyms: presumptive structures
Parent terms: is a embryonic structure
Child terms with annotated genes: presumptive neural plate (69); axial chorda mesoderm (106); presumptive endoderm (15); presumptive blood (22); presumptive pronephric mesoderm (7); presumptive shield (17); presumptive hypochord (5); presumptive enteric nervous system (9); presumptive ectoderm (41); presumptive mesoderm (79); presumptive median fin fold (4); presumptive swim bladder (7)
